Organism: Schizosaccharomyces pombe
Source: PomBase single-locus phenotype annotations

Genes whose perturbation gives this phenotype (1):
- agn2 (glucan endo-1,3-alpha-glucosidase Agn2): agn2delta (deletion, microscopy) PMID:19542306

Phenotype: abolished ascospore release from ascus
A cellular process phenotype in which ascospore release from an ascus does not occur.
Identifier: FYPO:0004274
Synonyms: absent ascospore release from ascus; ascospore release from ascus abolished
Parent terms: is a abnormal ascospore release from ascus
